Organism: Homo sapiens
Source: TransmiR v3, ChIP-seq

Level 1: binding at a predicted promoter (530):
hsa-let-7a-1 hsa-let-7c hsa-let-7d hsa-let-7e hsa-let-7f-1 hsa-let-7f-2 hsa-let-7g hsa-mir-101-1 hsa-mir-10392 hsa-mir-10393 hsa-mir-10395 hsa-mir-10396a hsa-mir-10397 hsa-mir-10398 hsa-mir-10399 hsa-mir-10400 hsa-mir-10401 hsa-mir-10522 hsa-mir-10523 hsa-mir-10525 hsa-mir-10526 hsa-mir-106b hsa-mir-107 hsa-mir-10a hsa-mir-11401
hsa-mir-1179 hsa-mir-1181 hsa-mir-1184-1 hsa-mir-1193 hsa-mir-1197 hsa-mir-1205 hsa-mir-1206 hsa-mir-1207 hsa-mir-12114 hsa-mir-12115 hsa-mir-12117 hsa-mir-12118 hsa-mir-12119 hsa-mir-12122 hsa-mir-12127 hsa-mir-12128 hsa-mir-12131 hsa-mir-12132 hsa-mir-12133 hsa-mir-12136 hsa-mir-1225 hsa-mir-1231 hsa-mir-1233-2 hsa-mir-1234 hsa-mir-1251
hsa-mir-1252 hsa-mir-1255a hsa-mir-1255b-2 hsa-mir-1257 hsa-mir-1258 hsa-mir-125a hsa-mir-125b-1 hsa-mir-125b-2 hsa-mir-1260b hsa-mir-1263 hsa-mir-1268a hsa-mir-1269b hsa-mir-1275 hsa-mir-1291 hsa-mir-1293 hsa-mir-1296 hsa-mir-1301 hsa-mir-1302-10 hsa-mir-1302-2 hsa-mir-1302-3 hsa-mir-1302-9 hsa-mir-1305 hsa-mir-130b hsa-mir-132 hsa-mir-135a-2
hsa-mir-137 hsa-mir-140 hsa-mir-1469 hsa-mir-151a hsa-mir-151b hsa-mir-153-2 hsa-mir-1537 hsa-mir-1538 hsa-mir-15a hsa-mir-16-1 hsa-mir-17 hsa-mir-181a-2 hsa-mir-181b-2 hsa-mir-181c hsa-mir-181d hsa-mir-1825 hsa-mir-184 hsa-mir-1843 hsa-mir-18a hsa-mir-1908 hsa-mir-1909 hsa-mir-190b hsa-mir-1910 hsa-mir-192 hsa-mir-194-2
hsa-mir-196a-2 hsa-mir-197 hsa-mir-1972-1 hsa-mir-1976 hsa-mir-199a-2 hsa-mir-19a hsa-mir-19b-1 hsa-mir-200a hsa-mir-200b hsa-mir-203b hsa-mir-205 hsa-mir-20a hsa-mir-2116 hsa-mir-212 hsa-mir-214 hsa-mir-2392 hsa-mir-23a hsa-mir-24-2 hsa-mir-25 hsa-mir-2682 hsa-mir-27a hsa-mir-2861 hsa-mir-296 hsa-mir-298 hsa-mir-299
hsa-mir-301b hsa-mir-3059 hsa-mir-30a hsa-mir-3120 hsa-mir-3135b hsa-mir-3143 hsa-mir-3145 hsa-mir-3147 hsa-mir-3150b hsa-mir-3155b hsa-mir-3159 hsa-mir-3161 hsa-mir-3162 hsa-mir-3164 hsa-mir-3174 hsa-mir-3180-1 hsa-mir-3180-2 hsa-mir-3180-3 hsa-mir-3180-4 hsa-mir-3180-5 hsa-mir-3188 hsa-mir-3190 hsa-mir-3193 hsa-mir-3195 hsa-mir-3196
hsa-mir-3198-1 hsa-mir-3200 hsa-mir-3202-1 hsa-mir-320b-1 hsa-mir-320e hsa-mir-323a hsa-mir-325 hsa-mir-328 hsa-mir-329-1 hsa-mir-329-2 hsa-mir-330 hsa-mir-33b hsa-mir-342 hsa-mir-345 hsa-mir-34b hsa-mir-34c hsa-mir-3529 hsa-mir-3605 hsa-mir-3613 hsa-mir-3621 hsa-mir-3622a hsa-mir-3622b hsa-mir-3646 hsa-mir-3648-1 hsa-mir-3648-2
hsa-mir-3649 hsa-mir-3650 hsa-mir-3657 hsa-mir-3660 hsa-mir-3661 hsa-mir-3664 hsa-mir-3665 hsa-mir-3671 hsa-mir-3675 hsa-mir-3680-1 hsa-mir-3680-2 hsa-mir-3681 hsa-mir-3686 hsa-mir-3688-2 hsa-mir-371b hsa-mir-374a hsa-mir-374b hsa-mir-374c hsa-mir-378a hsa-mir-378h hsa-mir-379 hsa-mir-380 hsa-mir-384 hsa-mir-3913-2 hsa-mir-3917
hsa-mir-3919 hsa-mir-3925 hsa-mir-3927 hsa-mir-3928 hsa-mir-3929 hsa-mir-3936 hsa-mir-3960 hsa-mir-411 hsa-mir-421 hsa-mir-422a hsa-mir-4252 hsa-mir-4256 hsa-mir-4258 hsa-mir-4260 hsa-mir-4267 hsa-mir-4276 hsa-mir-4279 hsa-mir-4280 hsa-mir-4282 hsa-mir-4284 hsa-mir-4285 hsa-mir-429 hsa-mir-4292 hsa-mir-4293 hsa-mir-4308
hsa-mir-4323 hsa-mir-4328 hsa-mir-4418 hsa-mir-4420 hsa-mir-4425 hsa-mir-4427 hsa-mir-4429 hsa-mir-4430 hsa-mir-4432 hsa-mir-4433a hsa-mir-4433b hsa-mir-4439 hsa-mir-4442 hsa-mir-4452 hsa-mir-4465 hsa-mir-4471 hsa-mir-4472-2 hsa-mir-4477a hsa-mir-4483 hsa-mir-4486 hsa-mir-4487 hsa-mir-4488 hsa-mir-4489 hsa-mir-4491 hsa-mir-4492
hsa-mir-4493 hsa-mir-4495 hsa-mir-4501 hsa-mir-4503 hsa-mir-4505 hsa-mir-4507 hsa-mir-450a-1 hsa-mir-450a-2 hsa-mir-450b hsa-mir-4513 hsa-mir-4514 hsa-mir-4518 hsa-mir-4519 hsa-mir-4520-1 hsa-mir-4521 hsa-mir-4522 hsa-mir-4526 hsa-mir-4527 hsa-mir-4530 hsa-mir-4531 hsa-mir-4537 hsa-mir-4538 hsa-mir-4539 hsa-mir-4632 hsa-mir-4635
hsa-mir-4638 hsa-mir-4645 hsa-mir-4648 hsa-mir-4649 hsa-mir-4652 hsa-mir-4654 hsa-mir-466 hsa-mir-4660 hsa-mir-4664 hsa-mir-4665 hsa-mir-4666a hsa-mir-4667 hsa-mir-4668 hsa-mir-4669 hsa-mir-4671 hsa-mir-4673 hsa-mir-4674 hsa-mir-4679-1 hsa-mir-4679-2 hsa-mir-4683 hsa-mir-4686 hsa-mir-4692 hsa-mir-4701 hsa-mir-4710 hsa-mir-4711
hsa-mir-4712 hsa-mir-4716 hsa-mir-4726 hsa-mir-4728 hsa-mir-4733 hsa-mir-4734 hsa-mir-4736 hsa-mir-4737 hsa-mir-4739 hsa-mir-4740 hsa-mir-4742 hsa-mir-4746 hsa-mir-4748 hsa-mir-4751 hsa-mir-4757 hsa-mir-4758 hsa-mir-4761 hsa-mir-4767 hsa-mir-4772 hsa-mir-4774 hsa-mir-4776-2 hsa-mir-4777 hsa-mir-4779 hsa-mir-4784 hsa-mir-4790
hsa-mir-4794 hsa-mir-4795 hsa-mir-4796 hsa-mir-486-1 hsa-mir-489 hsa-mir-491 hsa-mir-492 hsa-mir-493 hsa-mir-494 hsa-mir-495 hsa-mir-4999 hsa-mir-5002 hsa-mir-5003 hsa-mir-5004 hsa-mir-5087 hsa-mir-5088 hsa-mir-5093 hsa-mir-5186 hsa-mir-5188 hsa-mir-5190 hsa-mir-5197 hsa-mir-542 hsa-mir-543 hsa-mir-545 hsa-mir-548aj-1
hsa-mir-548ap hsa-mir-548aq hsa-mir-548au hsa-mir-548av hsa-mir-548e hsa-mir-548f-2 hsa-mir-548f-3 hsa-mir-548h-2 hsa-mir-548h-5 hsa-mir-548o hsa-mir-548v hsa-mir-548z hsa-mir-550a-3 hsa-mir-551a hsa-mir-556 hsa-mir-5571 hsa-mir-5582 hsa-mir-5584 hsa-mir-563 hsa-mir-564 hsa-mir-568 hsa-mir-5684 hsa-mir-5689 hsa-mir-5690 hsa-mir-5692c-2
hsa-mir-5693 hsa-mir-5696 hsa-mir-5698 hsa-mir-5699 hsa-mir-570 hsa-mir-5700 hsa-mir-5703 hsa-mir-5705 hsa-mir-5707 hsa-mir-576 hsa-mir-5787 hsa-mir-583 hsa-mir-584 hsa-mir-587 hsa-mir-589 hsa-mir-595 hsa-mir-601 hsa-mir-603 hsa-mir-604 hsa-mir-606 hsa-mir-6068 hsa-mir-607 hsa-mir-6072 hsa-mir-6075 hsa-mir-6076
hsa-mir-6077 hsa-mir-6080 hsa-mir-6083 hsa-mir-609 hsa-mir-6090 hsa-mir-6129 hsa-mir-6134 hsa-mir-619 hsa-mir-623 hsa-mir-626 hsa-mir-629 hsa-mir-632 hsa-mir-635 hsa-mir-638 hsa-mir-642a hsa-mir-642b hsa-mir-645 hsa-mir-646 hsa-mir-6501 hsa-mir-6510 hsa-mir-6511a-2 hsa-mir-6513 hsa-mir-6529 hsa-mir-653 hsa-mir-658
hsa-mir-661 hsa-mir-663a hsa-mir-664b hsa-mir-6715a hsa-mir-6724-1 hsa-mir-6724-3 hsa-mir-6726 hsa-mir-6730 hsa-mir-6732 hsa-mir-6740 hsa-mir-6744 hsa-mir-6745 hsa-mir-6756 hsa-mir-6760 hsa-mir-6761 hsa-mir-6762 hsa-mir-6765 hsa-mir-6770-2 hsa-mir-6772 hsa-mir-6775 hsa-mir-6777 hsa-mir-6782 hsa-mir-6784 hsa-mir-6787 hsa-mir-6790
hsa-mir-6793 hsa-mir-6794 hsa-mir-6796 hsa-mir-6799 hsa-mir-6810 hsa-mir-6814 hsa-mir-6815 hsa-mir-6822 hsa-mir-6823 hsa-mir-6826 hsa-mir-6829 hsa-mir-6835 hsa-mir-6846 hsa-mir-6859-2 hsa-mir-6860 hsa-mir-6863 hsa-mir-6876 hsa-mir-6882 hsa-mir-6883 hsa-mir-6885 hsa-mir-7-1 hsa-mir-7-2 hsa-mir-7-3 hsa-mir-711 hsa-mir-7112
hsa-mir-7150 hsa-mir-7155 hsa-mir-7161 hsa-mir-7162 hsa-mir-744 hsa-mir-758 hsa-mir-759 hsa-mir-760 hsa-mir-7703 hsa-mir-7844 hsa-mir-7845 hsa-mir-7846 hsa-mir-7848 hsa-mir-7850 hsa-mir-7973-1 hsa-mir-7973-2 hsa-mir-7977 hsa-mir-8052 hsa-mir-8057 hsa-mir-8059 hsa-mir-8063 hsa-mir-8066 hsa-mir-8067 hsa-mir-8071-1 hsa-mir-8073
hsa-mir-8075 hsa-mir-8078 hsa-mir-8079 hsa-mir-8084 hsa-mir-8086 hsa-mir-8087 hsa-mir-8089 hsa-mir-885 hsa-mir-9-1 hsa-mir-9-3 hsa-mir-922 hsa-mir-92a-1 hsa-mir-93 hsa-mir-936 hsa-mir-938 hsa-mir-941-1 hsa-mir-941-2 hsa-mir-941-3 hsa-mir-941-4 hsa-mir-941-5 hsa-mir-944 hsa-mir-9500 hsa-mir-98 hsa-mir-9851 hsa-mir-9898
hsa-mir-9902-1 hsa-mir-9902-2 hsa-mir-9903 hsa-mir-99a hsa-mir-99b

Level 2: binding at a promoter supported by high-throughput data (481):
hsa-mir-6759, hsa-mir-5191, hsa-mir-6769b, hsa-mir-934, hsa-mir-6795, hsa-mir-6871, hsa-mir-3610, hsa-mir-15b, hsa-mir-6812, hsa-mir-29b-1, hsa-mir-3922, hsa-mir-3659, hsa-mir-4727, hsa-mir-6801, hsa-mir-4700, hsa-mir-4677, hsa-mir-4637, hsa-mir-3183, hsa-mir-765, hsa-mir-3136, hsa-mir-146b, hsa-mir-6809, hsa-mir-548t, hsa-mir-6511b-1, hsa-mir-1227,
hsa-mir-3618, hsa-mir-4434, hsa-mir-7110, hsa-mir-3915, hsa-mir-3611, hsa-mir-138-1, hsa-mir-3199-2, hsa-mir-555, hsa-mir-135b, hsa-mir-3619, hsa-mir-194-1, hsa-mir-6811, hsa-mir-6853, hsa-mir-1204, hsa-mir-454, hsa-mir-4800, hsa-mir-640, hsa-mir-4715, hsa-mir-4540, hsa-mir-4709, hsa-mir-5189, hsa-mir-548aa-2, hsa-mir-3654, hsa-mir-6769a, hsa-mir-6798,
hsa-mir-16-2, hsa-mir-1281, hsa-mir-3121, hsa-mir-1199, hsa-mir-7853, hsa-mir-30c-1, hsa-mir-3651, hsa-mir-6878, hsa-mir-5089, hsa-mir-548c, hsa-mir-5697, hsa-mir-6872, hsa-mir-5588, hsa-mir-4672, hsa-mir-647, hsa-mir-6886, hsa-mir-4738, hsa-mir-1200, hsa-mir-7107, hsa-mir-1302-11, hsa-mir-7847, hsa-mir-6511b-2, hsa-mir-3160-1, hsa-mir-4441, hsa-mir-4721,
hsa-mir-320a, hsa-mir-4729, hsa-mir-550a-1, hsa-mir-146a, hsa-mir-3142, hsa-mir-4725, hsa-mir-3938, hsa-mir-6716, hsa-mir-3165, hsa-mir-4653, hsa-mir-1237, hsa-mir-4707, hsa-mir-3691, hsa-mir-6508, hsa-mir-571, hsa-mir-3926-1, hsa-mir-4444-1, hsa-mir-100, hsa-mir-933, hsa-mir-1290, hsa-mir-4782, hsa-mir-378g, hsa-mir-6848, hsa-mir-3171, hsa-mir-26a-2,
hsa-mir-6792, hsa-let-7i, hsa-mir-1226, hsa-mir-1322, hsa-mir-634, hsa-mir-1289-1, hsa-mir-940, hsa-mir-628, hsa-mir-6770-1, hsa-mir-1287, hsa-mir-593, hsa-let-7a-2, hsa-mir-7706, hsa-mir-4636, hsa-mir-3656, hsa-mir-7854, hsa-mir-186, hsa-mir-7641-2, hsa-mir-4699, hsa-mir-6859-3, hsa-mir-6892, hsa-mir-193a, hsa-mir-6879, hsa-mir-6747, hsa-mir-1243,
hsa-mir-6504, hsa-mir-6862-2, hsa-mir-548ah, hsa-mir-4722, hsa-mir-6736, hsa-mir-3146, hsa-mir-3116-1, hsa-mir-4448, hsa-mir-4296, hsa-mir-4515, hsa-mir-621, hsa-mir-6856, hsa-mir-3658, hsa-mir-30e, hsa-mir-1224, hsa-mir-581, hsa-mir-4685, hsa-mir-4525, hsa-mir-1304, hsa-mir-561, hsa-mir-4523, hsa-mir-2117, hsa-mir-4451, hsa-mir-4480, hsa-mir-6751,
hsa-mir-425, hsa-mir-4765, hsa-mir-4802, hsa-mir-7851, hsa-mir-559, hsa-mir-558, hsa-let-7a-3, hsa-mir-6802, hsa-mir-6768, hsa-mir-22, hsa-mir-30b, hsa-mir-6767, hsa-mir-4641, hsa-mir-3125, hsa-mir-548b, hsa-mir-4749, hsa-mir-6819, hsa-mir-6780b, hsa-mir-148b, hsa-mir-4511, hsa-mir-96, hsa-mir-7976, hsa-mir-3170, hsa-mir-574, hsa-mir-4755,
hsa-mir-5194, hsa-mir-3153, hsa-mir-3940, hsa-mir-5000, hsa-mir-1248, hsa-mir-423, hsa-mir-4690, hsa-mir-92b, hsa-mir-6754, hsa-mir-4775, hsa-mir-615, hsa-mir-6887, hsa-mir-4529, hsa-mir-4461, hsa-mir-4723, hsa-mir-4658, hsa-mir-4695, hsa-mir-614, hsa-mir-6779, hsa-mir-29a, hsa-mir-6866, hsa-mir-3615, hsa-mir-6844, hsa-mir-6753, hsa-mir-6847,
hsa-mir-659, hsa-mir-6758, hsa-mir-4259, hsa-mir-6836, hsa-mir-5009, hsa-mir-484, hsa-mir-5001, hsa-mir-6738, hsa-mir-6839, hsa-mir-6832, hsa-mir-301a, hsa-mir-6818, hsa-mir-365b, hsa-mir-641, hsa-mir-624, hsa-mir-8077, hsa-mir-5688, hsa-mir-6800, hsa-mir-6805, hsa-mir-4646, hsa-mir-6505, hsa-mir-4435-2, hsa-mir-6516, hsa-mir-1178, hsa-mir-6816,
hsa-mir-762, hsa-mir-4506, hsa-mir-191, hsa-mir-3155a, hsa-mir-5090, hsa-mir-365a, hsa-mir-4479, hsa-mir-569, hsa-mir-3614, hsa-mir-3679, hsa-mir-4724, hsa-mir-6757, hsa-mir-3942, hsa-mir-1244-1, hsa-mir-548a-3, hsa-mir-4688, hsa-mir-5695, hsa-mir-24-1, hsa-mir-1180, hsa-mir-636, hsa-mir-4440, hsa-mir-1292, hsa-mir-939, hsa-mir-4482, hsa-mir-6804,
hsa-mir-6125, hsa-mir-3677, hsa-mir-4706, hsa-mir-182, hsa-mir-1183, hsa-mir-620, hsa-mir-3134, hsa-mir-612, hsa-mir-5091, hsa-mir-3130-2, hsa-mir-5196, hsa-mir-1236, hsa-mir-6838, hsa-mir-6857, hsa-mir-215, hsa-mir-7705, hsa-mir-1276, hsa-mir-3115, hsa-mir-4687, hsa-mir-3184, hsa-mir-183, hsa-mir-6827, hsa-mir-324, hsa-mir-6773, hsa-mir-27b,
hsa-mir-4450, hsa-mir-6719, hsa-mir-1182, hsa-mir-4459, hsa-mir-210, hsa-mir-3157, hsa-mir-4424, hsa-mir-8082, hsa-mir-6132, hsa-mir-5047, hsa-mir-544b, hsa-mir-4763, hsa-mir-877, hsa-mir-1282, hsa-mir-6843, hsa-mir-3122, hsa-mir-6124, hsa-mir-203a, hsa-mir-4496, hsa-mir-4789, hsa-mir-6849, hsa-mir-6774, hsa-mir-6830, hsa-mir-6840, hsa-let-7b,
hsa-mir-4756, hsa-mir-1294, hsa-mir-4753, hsa-mir-4680, hsa-mir-2110, hsa-mir-6855, hsa-mir-4793, hsa-mir-548s, hsa-mir-1343, hsa-mir-613, hsa-mir-2277, hsa-mir-4512, hsa-mir-1284, hsa-mir-761, hsa-mir-6869, hsa-mir-3662, hsa-mir-8072, hsa-mir-101-2, hsa-mir-4435-1, hsa-mir-4315-2, hsa-mir-5706, hsa-mir-4745, hsa-mir-6770-3, hsa-mir-6824, hsa-mir-6778,
hsa-mir-6842, hsa-mir-3139, hsa-mir-6813, hsa-mir-6728, hsa-mir-4470, hsa-mir-6749, hsa-mir-4306, hsa-mir-7106, hsa-mir-339, hsa-mir-3192, hsa-mir-548k, hsa-mir-676, hsa-mir-582, hsa-mir-6803, hsa-mir-6893, hsa-mir-7109, hsa-mir-6791, hsa-mir-1915, hsa-mir-3064, hsa-mir-6831, hsa-mir-3916, hsa-mir-769, hsa-mir-6729, hsa-mir-4797, hsa-mir-6845,
hsa-mir-499a, hsa-mir-128-1, hsa-mir-4750, hsa-mir-320b-2, hsa-mir-1306, hsa-mir-4263, hsa-mir-6737, hsa-mir-6776, hsa-mir-548d-1, hsa-mir-6861, hsa-mir-548u, hsa-mir-937, hsa-mir-4504, hsa-mir-6786, hsa-mir-6817, hsa-mir-6766, hsa-mir-4657, hsa-mir-4640, hsa-mir-4642, hsa-mir-6852, hsa-mir-6070, hsa-mir-567, hsa-mir-375, hsa-mir-5687, hsa-mir-579,
hsa-mir-3198-2, hsa-mir-4769, hsa-mir-4500, hsa-mir-6862-1, hsa-mir-142, hsa-mir-5586, hsa-mir-4804, hsa-mir-3150a, hsa-mir-6789, hsa-mir-4720, hsa-mir-7974, hsa-mir-6509, hsa-mir-2278, hsa-mir-29c, hsa-mir-28, hsa-mir-8085, hsa-mir-2467, hsa-mir-4457, hsa-mir-548f-5, hsa-mir-4307, hsa-mir-648, hsa-mir-4781, hsa-mir-1229, hsa-mir-6081, hsa-mir-4651,
hsa-mir-6735, hsa-mir-6889, hsa-mir-6874, hsa-mir-1278, hsa-mir-6825, hsa-mir-4458, hsa-mir-3945, hsa-mir-616, hsa-mir-4764, hsa-mir-6746, hsa-mir-3173, hsa-mir-4633, hsa-mir-23b, hsa-mir-30d, hsa-mir-1266, hsa-mir-33a, hsa-mir-6851, hsa-mir-4476, hsa-mir-2909, hsa-mir-1288, hsa-mir-4639, hsa-mir-4304, hsa-mir-3137, hsa-mir-6734, hsa-mir-4485,
hsa-mir-4663, hsa-mir-3912, hsa-mir-6731, hsa-mir-3620, hsa-mir-7111, hsa-mir-548al, hsa-mir-5692b, hsa-mir-4422, hsa-mir-6797, hsa-mir-32, hsa-mir-6888, hsa-mir-3133, hsa-mir-6750, hsa-mir-6781, hsa-mir-149, hsa-mir-625, hsa-mir-6506, hsa-mir-4517, hsa-mir-193b, hsa-mir-6755, hsa-mir-550a-2, hsa-mir-5094, hsa-mir-766, hsa-mir-4315-1, hsa-mir-6859-1,
hsa-mir-6834, hsa-mir-6514, hsa-mir-630, hsa-mir-548l, hsa-mir-1273c, hsa-mir-3128, hsa-mir-6511a-1, hsa-mir-548ar, hsa-mir-26a-1, hsa-mir-675, hsa-mir-4467, hsa-mir-361, hsa-mir-29b-2, hsa-mir-1303, hsa-mir-6890, hsa-mir-1254-1, hsa-mir-1914, hsa-mir-548aw, hsa-mir-6873, hsa-mir-21, hsa-mir-1307, hsa-mir-3197, hsa-mir-6741, hsa-mir-554, hsa-mir-4647,
hsa-mir-4714, hsa-mir-548o-2, hsa-mir-3607, hsa-mir-6868, hsa-mir-548j, hsa-mir-580

Transcription factor: STAT3 (signal transducer and activator of transcription 3)
